Organism: Homo sapiens
Source: Harmonizome dataset HMDB Metabolites of Enzymes
Set type: metabolite
Association: protein-metabolite associations by manual literature curation
Measurement: association by literature curation

Genes (18):
- GUSB (glucuronidase beta)
- UGT1A1 (UDP glucuronosyltransferase family 1 member A1)
- UGT1A10 (UDP glucuronosyltransferase family 1 member A10)
- UGT1A3 (UDP glucuronosyltransferase family 1 member A3)
- UGT1A4 (UDP glucuronosyltransferase family 1 member A4)
- UGT1A5 (UDP glucuronosyltransferase family 1 member A5)
- UGT1A6 (UDP glucuronosyltransferase family 1 member A6)
- UGT1A7 (UDP glucuronosyltransferase family 1 member A7)
- UGT1A8 (UDP glucuronosyltransferase family 1 member A8)
- UGT1A9 (UDP glucuronosyltransferase family 1 member A9)
- UGT2A1 (UDP glucuronosyltransferase family 2 member A1 complex locus)
- UGT2A3 (UDP glucuronosyltransferase family 2 member A3)
- UGT2B11 (UDP glucuronosyltransferase family 2 member B11)
- UGT2B15 (UDP glucuronosyltransferase family 2 member B15)
- UGT2B17 (UDP glucuronosyltransferase family 2 member B17)
- UGT2B28 (UDP glucuronosyltransferase family 2 member B28)
- UGT2B4 (UDP glucuronosyltransferase family 2 member B4)
- UGT2B7 (UDP glucuronosyltransferase family 2 member B7)

Set: 5-Hydroxy-6-methoxyindole glucuronide
Link: http://www.hmdb.ca/metabolites/HMDB10363
